inositol hexakisphosphate kinase activity
Saccharomyces cerevisiae S288C, Gene Ontology annotations

Catalysis of the reaction: ATP + 1D-myo-inositol hexakisphosphate = ADP + diphospho-1D-myo-inositol-pentakisphosphate. The isomeric configuration of diphospho-1D-myo-inositol-pentakisphosphate (PP-IP5) is unknown.

Identifier: GO:0000828
Synonyms: IP6 kinase
Parent terms: is a phosphotransferase activity, phosphate group as acceptor; is a inositol phosphate kinase activity
Child terms with annotated genes: inositol hexakisphosphate 4-kinase activity (1); inositol hexakisphosphate 6-kinase activity (1); inositol hexakisphosphate 5-kinase activity (1); inositol hexakisphosphate 1-kinase activity (1); inositol hexakisphosphate 3-kinase activity (1)
Aspect: molecular function
Evidence codes: IBA biological aspect of ancestor; IDA direct assay; RCA reviewed computational analysis

Genes annotated directly (2):
- KCS1 (inositol polyphosphate kinase KCS1): enables, IDA PMID:10574768; IDA PMID:11956213; RCA (part of inositol phosphate biosynthetic process; occurs in cytosol; has input hydron; has input ATP(4-); has input myo-inositol hexakisphosphate(12-))
- VIP1 (inositol polyphosphate kinase VIP1): enables, IBA; RCA (part of inositol phosphate biosynthetic process; occurs in cytosol; has input ATP(4-); has input myo-inositol hexakisphosphate(12-); has output ADP(3-))
